tarsal-carpal coalition syndrome
Homo sapiens, Rat Genome Database disease ontology annotations

A dysostosis that is characterized by fusion of the carpals, tarsals, and phalanges, short first metacarpals causing brachydactyly; and humeroradial fusion.

Identifier: DOID:0050789
Synonyms: NOG-related symphalangism spectrum disorder; TCC
Parent terms: is a autosomal dominant disease; is a syndactyly; is a synostosis; is a ankylosis; is a auditory system disease; is a Congenital Foot Deformities; is a Congenital Hand Deformities; is a hyperopia
Evidence codes: EXP inferred from experiment; IAGP association of genotype and phenotype

Genes annotated directly (1):
- NOG (noggin): EXP from CTD; IAGP from ClinVar; IAGP from OMIM; 3 more
